Lung_Inamura05_15genes_DownRegulated
Homo sapiens, GeneSigDB

Table 1b. The top 15 of downregulated genes in SCCs as calculated using the ANOVA statistic  P-values were calculated using Welch's ANOVA (Bonferoni correction  P=0.05) between SCC  AD  and normal lung samples. ESTs are not included

Tissue: Lung
Study organism: Human
Platform: Custom cDNA Array
Source paper: PMID 16007138, Table1b1

Genes (15):
AGER, VWF, RASL12, PHACTR2, ABCA8, ST6GALNAC5, CAV1, NR2F1, ADAMTS8, ADAMTSL3, PALM2AKAP2, SSC4D, ADARB1, EPAS1, PGM5
